microRNA set: negative regulation of neuron differentiation (GO:0045665)
Species: Rattus norvegicus
Database: miEAA, GO Annotations indirect mature

microRNAs (18):
rno-miR-34a-5p, rno-miR-195-5p, rno-miR-203a-3p, rno-miR-141-3p, rno-miR-290, rno-miR-223-3p, rno-miR-132-3p, rno-miR-34a-3p, rno-miR-124-3p, rno-miR-29b-3p, rno-miR-212-3p, rno-miR-30b-5p, rno-miR-218a-5p, rno-miR-31a-5p, rno-miR-29a-3p, rno-miR-133a-5p, rno-miR-652-3p, rno-miR-409a-3p
